ZSCAN30 (zinc finger and SCAN domain containing 30)
Homo sapiens, ChEA3 tissue library, prostate

Content: genes co-expressed with the factor in samples of this tissue

Co-expressed genes (300):
KYNU, NOPCHAP1, TMEM212, RPAP2, ATP9B, INTU, CCDC122, MIPOL1, FSIP2, FAM241A, KCNE4, FRK, KLRD1, WDPCP, FGF13, HTN1, ZNF519, CLN5, CYB5R4, B4GALNT2, AL023806.1, TMEM45A, SULT1B1, STK33, TEX9,
CCDC125, NEDD4, ERVW-1, MYORG, TPH2, HTN3, KPNA5, PCDHA4, ADAM32, ZC3H11D, ATXN3, REL, MTRFR, FAM228B, ASB3, HLA-DQA1, C4BPB, ATP10B, GADL1, WTIP, TMEM182, ASTN2, AKR1B15, KIAA1328, DDHD1,
LINC02898, CAPS2, TBC1D8B, ZNF670-ZNF695, ORC4, BLOC1S6, ALG11, ODF2L, SFT2D2, TCAF2, PARP15, SMAD2, ADAMTSL3, ZNF471, MAB21L3, SLFN12L, GSG1, INO80C, ZNF37BP, TFPI, C12orf76, SLC14A2, ZNF493, RP11-455G16.1, KCNV1,
ZNF445, ABCA9, OLA1P3, EYS, ACOT11, HELB, RP11-153M7.3, TCTN1, NXNL2, TTC7B, TOGARAM2, PLEKHA5, ZNF562, AC008072.1, GLIPR1L2, CFLAR, RP11-10O17.1, ALPK1, EFHC1, UGGT2, SRD5A1, SHISA9, PEAK1, CCDC144A, DPY19L2P2,
KIR3DX1, SHPRH, CFAP54, ZDHHC15, ZNF333, MYLK3, RP11-749H20.3, KLF8, ANKLE1, APOL4, MBD5, MCF2L2, ZNF280D, PPP2R2B, SLC35E3, ZNF470, AC073333.1, DYNAP, SHC4, RP11-307A17.2, OPHN1, LCLAT1, PDE6A, REV3L, ZNF793,
CYB5R5, ARL10, SLC9A4, CCDC169, HTRA4, TIGD1, CDKL5, ACSM2A, MORC4, CCDC30, KLHL33, RP11-47I22.4, EFCAB6, ABCA6, XAF1, POU5F2, SPATA6L, RPS6KA5, FAM221A, RABGAP1L, ZNF26, CYSLTR1, KIAA2012, NIBAN3, XKR9,
MGAT4C, SPEF2, WHAMMP3, ARHGAP15, CRYBB2P1, SCART1, CTD-2554C21.2, SLC27A5, HHLA1, UNC80, RP11-124L9.2, ZNF233, CCDC144BP, C4orf36, KCNJ5, MTO1, ZNF506, RP11-308D16.2, L2HGDH, EPPIN, GYG2P1, WHAMMP2, ZFP14, ITK, C8orf34,
OR11A1, RP5-1000K24.2, HERC2P8, RP11-9J18.1, TBCK, TVP23C, SCD5, FBXO15, ASPA, PGM5P2, CCDC148, HERC2P5, CDH8, FBXL2, ANKRD36BP2, N4BP2L2, CNKSR3, ZNF37A, CSMD3, ZNF891, HOOK3, GALR1, DCDC1, ANKRD36, HLA-L,
SMG1P7, MCFD2, MAGI2, ZNF224, TMC2, KATNAL2, CEP43, FCRL5, CCDC90B, LDHAL6CP, PPIP5K2, ZNF347, OR7E94P, NAPG, ACBD7, GTF2IRD2, RILPL2, ABCC9, BEST3, AC009060.1, ZNF200, DNAJC10, ZNF483, INTS6, AC109486.1,
ZNF667, KCNJ6, NPAP1, RBM28, MPV17L, CACNB4, CEP112, CC2D2A, NTRK3, NBPF9, CATSPER2, FAM227A, LRRC57, AGO3, GOLGA2P5, TESPA1, KIAA0825, ZNF814, GSTO2, BAZ2B, AMN1, CHST12, IGFL4, MED9, FAM47E,
CPLANE1, PUS7L, C2CD3, ACSM2B, ZNF431, BCAS3, NPIPB4, RP11-437B10.1, TRAPPC3L, POLR2J2, KLHL6, AL136097.1, CSPG4P12, ZNF382, PPP5D1P, CECR7, AC024560.3, EPB41L4A, BCO2, SSTR2, ZNF439, GNRHR2, LRCH3, GPALPP1, HYKK,
ADCY2, SPTLC3, CA5B, NFX1, GABPB2, RP11-484L7.2, TSSC2, LRRK1, FBXL20, ZNF621, GOLGA8J, RP11-646I6.3, PRDM7, TSPAN10, MDM4, TET2, ARL17B, AP4S1, FER, RBMS3, SSBP2, USP49, AP002962.1, PRDM5, RP11-226E21.4
